ZNF616 human tf ARCHS4 coexpression
Homo sapiens, Enrichr library ARCHS4 TFs Coexp

Set type: genes whose expression correlates most with the named gene across public RNA-seq samples
Resource: http://amp.pharm.mssm.edu/archs4

Genes (299):
ABCB9, AC005154.7, AC009120.8, AC009517.2, AC010886.2, AC060834.2, AC110926.4, AC156455.2, ACBD7, ACOT11, ADAM29, ADAMTS4, ADCY2, AF111168.1, AGBL3, AGBL4, AGRP, AMHR2, AP1S3, APOOL, ARL17B, ASB3, ASMT, ATXN3, B3GALNT2,
BEAN1, BNIP3P37, BTNL2, C15orf40, C1orf167, C1orf174, C2CD3, C4orf36, C5AR2, C9orf85, CA5A, CCDC122, CCDC150, CCDC38, CD300LD, CDKL5, CEACAM22P, CEP76, CFAP92, CHST12, CICP12, CLCNKA, CLEC18A, CLEC18B, CLN3,
COA7, CTB-134H23.3, CTC-281F24.3, CTC-412M14.5, CTC-539A10.7, CTD-2285G11.1, CTD-2521M24.4, CWC22, CYSLTR1, DCDC1, DFFA, DISP2, DNAH10OS, DNAJC24, DNAL1, ECD, EFCAB11, EIF4BP2, EIF4E, FAAP24, FAM153CP, FAM177A1, FAM221A, FAM228B, FAM241A,
FAM9B, FBXL18, FBXL20, FGD5, FGF9, FMO6P, FOXL2NB, FRMPD1, FTO, GABPB2, GEMIN6, GOSR1, GTF2H2, HCAR1, HERC2P4, HERC2P5, HERC2P8, HFE, HINFP, HMGB1P7, HNRNPA1P74, HSPA4L, IARS2P1, IFT20, IHO1,
IMMTP1, INHA, INPP5B, IPO5P1, IQANK1, ISYNA1, IZUMO2, KAT7, KCNJ15, KCNK6, KCNN1, KIAA1210, KIAA1958, KIF6, KLF2P4, KLF8, KLHL32, KLHL33, KPNA5, KRTAP9-6, KSR2, LARP1B, LASP1NB, LETM2, LIMS2,
LINC02210, LRRC37BP1, LRTOMT, LYPD5, LYRM4, MAGIX, MANSC1, MCF2L2, METTL21A, MGAT4C, MGC2752, MKRN9P, MR1, MRE11P1, MRPL30, MSH5, MTAP, MTMR1, NANOG, NCBP3, NDE1P2, NEDD4, NEK5, NKAP, NLRP12,
NMNAT1, NOS1, NPFFR1, NSRP1, NUTM1, OLAH, OPA3, OPHN1, OR7E94P, ORC4, ORC6, P2RX7, PANO1, PCDH11Y, PCDHA4, PDK3, PES1P2, PGAM1P2, PGBD4, PHF23, PKD1L2, PMCHL1, PRORSD1P, PRR19, PRR23C,
PRSS40A, PRSS53, QPRT, RAET1E, RBMXP4, REDIC1, RND1, RP1-130H16.18, RP11-149F8.3, RP11-153I24.5, RP11-15G8.1, RP11-25H11.1, RP11-266L9.1, RP11-307A17.2, RP11-382M14.1, RP11-390M11.1, RP11-392E22.5, RP11-392E22.9, RP11-478B9.2, RP11-526A4.1, RP11-555K12.1, RP11-562I5.1, RP11-570L14.1, RP11-583F2.1, RP11-586D19.1,
RP11-5N19.3, RP11-667F9.1, RP11-736N17.11, RP4-701O16.5, RP5-1000K24.2, RPL19P20, RPL29P14, RPP14, RPS6KA5, RPSAP36, RSPH6A, SAG, SBF2, SCML2P1, SCOCP1, SCTR, SENP6, SENP7, SLC14A2, SLC25A16, SLC27A5, SLC28A2, SLC35E3, SLC36A2, SLC4A5,
SLC9A4, SPACA6, SPACA7, SPATA13, SPC25, SPIRE2, STKLD1, STOML1, TANGO6, TBC1D8B, TFPI, THAP6, THNSL1, TLCD2, TMEM105, TMEM192, TMEM68, TRIM49D2, TRIM72, TRIM73, TSLIG3C, TSPAN10, TSSC2, TTC7B, USHBP1,
USP6NL, WDPCP, WDR73, WTIP, XKR9, YWHAQP5, ZBTB25, ZBTB49, ZBTB8A, ZC3H14, ZCCHC4, ZDHHC15, ZDHHC24, ZNF157, ZNF2, ZNF26, ZNF268, ZNF273, ZNF347, ZNF383, ZNF397, ZNF445, ZNF462, ZNF493, ZNF506,
ZNF527, ZNF542P, ZNF554, ZNF556, ZNF562, ZNF578, ZNF624, ZNF665, ZNF677, ZNF70, ZNF708, ZNF713, ZNF766, ZNF791, ZNF793, ZNF8, ZNF813, ZNF829, ZNF844, ZNF875, ZNF891, ZNF969P, ZNF99, ZSCAN5A
